Organism: Mus musculus
Source: Gene Ontology annotations
Aspect: molecular function
Evidence codes: IBA biological aspect of ancestor; IEA electronic annotation; ISO sequence orthology; ISS sequence or structural similarity

Genes annotated directly (1):
- Hkdc1 (hexokinase domain containing 1): enables, IBA

Genes annotated directly: enables, ISS; IBA; ISO; IEA (4):
Gck Hk1 Hk2 Hk3

GO term: fructokinase activity
Catalysis of the reaction: ATP + D-fructose = ADP + D-fructose 6-phosphate.
Identifier: GO:0008865
Parent terms: is a hexokinase activity
